RNA strand-exchange activity
Pseudomonas aeruginosa PAO1, Gene Ontology annotations

Facilitates the displacement of one strand of an RNA-RNA duplex and its replacement with a different strand of higher complementarity.

Identifier: GO:0034057
Parent terms: is a double-stranded RNA binding; is a single-stranded RNA binding
Aspect: molecular function
Evidence codes: IBA biological aspect of ancestor; IEA electronic annotation

Genes annotated directly (1):
- PA2582 (hypothetical protein): enables, IEA; IBA
